Compound: Kinome_507
Species: Homo sapiens
Database: DSigDB
Evidence: kinase inhibitor profiling, Roche panel

Targets (7):
- PDGFRA (platelet derived growth factor receptor alpha): Ki 7.94328 nM
- ABL1 (ABL proto-oncogene 1, non-receptor tyrosine kinase): Ki 7.94328 nM
- MAP4K5 (mitogen-activated protein kinase kinase kinase kinase 5): Ki 0.199526 nM
- AURKB (aurora kinase B): Ki 2.51189 nM
- PDGFRB (platelet derived growth factor receptor beta): Ki 0.398107 nM
- CSF1R (colony stimulating factor 1 receptor): Ki 2.51189 nM
- KDR (kinase insert domain receptor): Ki 1.25893 nM
